CBX2
Homo sapiens, Harmonizome dataset Pathway Commons Protein-Protein Interactions

chromobox homolog 2. This gene encodes a component of the polycomb multiprotein complex, which is required to maintain the transcriptionally repressive state of many genes throughout development via chromatin remodeling and modification of histones. Disruption of this gene in mice results in male-to-female gonadal sex reversal. Mutations in this gene are also associated with gonadal dysgenesis in humans. Alternatively spliced transcript variants encoding different isoforms have been noted for this gene.[provided by RefSeq, Mar 2010] (NCBI Entrez Gene Database, 84733)

Link: http://www.ncbi.nlm.nih.gov/gene/84733
Set type: interacting protein
Association: protein-protein associations from low-throughput or high-throughput protein-protein interaction data
Measurement: association by data aggregation

Genes (57):
- KRTAP4-12 (keratin associated protein 4-12)
- TRANK1 (tetratricopeptide repeat and ankyrin repeat containing 1)
- RNF2 (ring finger protein 2)
- YAF2 (YY1 associated factor 2)
- MGA (MAX dimerization protein MGA)
- H2AX (H2A.X variant histone)
- GTF2I (general transcription factor IIi)
- CCDC158 (coiled-coil domain containing 158)
- SOX2 (SRY-box transcription factor 2)
- SCMH1 (Scm polycomb group protein homolog 1)
- CBX7 (chromobox 7)
- H3C15 (H3 clustered histone 15)
- NRF1 (nuclear respiratory factor 1)
- CSNK2A2 (casein kinase 2 alpha 2)
- DIS3L2 (DIS3 like 3'-5' exoribonuclease 2)
- H3-4 (H3.4 histone, cluster member)
- ANKRD26 (ankyrin repeat domain 26)
- CBX8 (chromobox 8)
- HECTD1 (HECT domain E3 ubiquitin protein ligase 1)
- CBX4 (chromobox 4)
- PCGF2 (polycomb group ring finger 2)
- H4C6 (H4 clustered histone 6)
- DFFB (DNA fragmentation factor subunit beta)
- PHC2 (polyhomeotic homolog 2)
- PHC1 (polyhomeotic homolog 1)
- RYBP (RING1 and YY1 binding protein)
- MAPK11 (mitogen-activated protein kinase 11)
- MAPKAPK3 (MAPK activated protein kinase 3)
- MAPK14 (mitogen-activated protein kinase 14)
- SCML1 (Scm polycomb group protein like 1)
- PHC3 (polyhomeotic homolog 3)
- H2BC3 (H2B clustered histone 3)
- VCL (vinculin)
- CSNK2B (casein kinase 2 beta)
- PARP12 (poly(ADP-ribose) polymerase family member 12)
- NPM1 (nucleophosmin 1)
- USP11 (ubiquitin specific peptidase 11)
- CBX6 (chromobox 6)
- CSNK2A1 (casein kinase 2 alpha 1)
- ZKSCAN7 (zinc finger with KRAB and SCAN domains 7)
- KDM3A (lysine demethylase 3A)
- DCAF6 (DDB1 and CUL4 associated factor 6)
- H2AC4 (H2A clustered histone 4)
- CENPE (centromere protein E)
- UBA52 (ubiquitin A-52 residue ribosomal protein fusion product 1)
- MDFI (MyoD family inhibitor)
- SMARCA5 (SNF2 related chromatin remodeling ATPase 5)
- MYCBP2 (MYC binding protein 2)
- H2BC7 (H2B clustered histone 7)
- PSME3 (proteasome activator subunit 3)
- H3C2 (H3 clustered histone 2)
- H3-3A (H3.3 histone A)
- BMI1 (BMI1 proto-oncogene, polycomb ring finger)
- USP7 (ubiquitin specific peptidase 7)
- RING1 (ring finger protein 1)
- RNF213 (ring finger protein 213)
- PARP1 (poly(ADP-ribose) polymerase 1)
